# aplasia/hypoplasia of the earlobes

Organism: Homo sapiens
Source: Harmonizome dataset HPO Gene-Disease Associations
Set type: phenotype
Association: gene-phenotype associations by mapping disease genes to disease phenotypes
Measurement: association by data aggregation

Absence or underdevelopment of the ear lobes. (Human Phenotype Ontology, HP_0009906)

Genes (27):
GP1BB, CPAP, FIG4, FGF10, ARVCF, VPS13B, FGFR3, KCTD1, HBA1, COMT, SEMA3E, HIRA, COL3A1, FGFR2, UFD1, RBBP8, CEP152, PCNT, ESCO2, HBA2, CHD7, B4GALT7, ATR, ATRIP, CDC6,
HDAC8, TBX1

Link: http://compbio.charite.de/hpoweb/showterm?id=HP:0009906
